Organism: Caenorhabditis elegans
Source: WormEnrichr library GO Biological Process 2018
Set type: genes annotated to a Gene Ontology biological process

Genes (39):
- cyp-23A1 (CYtochrome P450 family)
- cyp-33A1 (CYtochrome P450 family)
- cyp-33B1 (CYtochrome P450 family)
- cyp-33C1 (CYtochrome P450 family)
- cyp-33C11 (CYtochrome P450 family)
- cyp-33C12 (CYtochrome P450 family)
- cyp-33C2 (CYtochrome P450 family)
- cyp-33C3 (CYtochrome P450 family)
- cyp-33C4 (CYtochrome P450 family)
- cyp-33C6 (CYtochrome P450 family)
- cyp-33C7 (CYtochrome P450 family)
- cyp-33C8 (CYtochrome P450 family)
- cyp-33C9 (CYtochrome P450 family)
- cyp-33D1 (CYtochrome P450 family)
- cyp-33D3 (CYtochrome P450 family)
- cyp-33E1 (CYtochrome P450 family)
- cyp-33E2 (CYtochrome P450 family)
- cyp-33E3 (CYtochrome P450 family)
- cyp-34A1 (CYtochrome P450 family)
- cyp-34A10 (CYtochrome P450 family)
- cyp-34A2 (CYtochrome P450 family)
- cyp-34A5 (CYtochrome P450 family)
- cyp-34A6 (CYtochrome P450 family)
- cyp-34A7 (CYtochrome P450 family)
- cyp-34A8 (CYtochrome P450 family)
- cyp-34A9 (CYtochrome P450 family)
- cyp-35A1 (CYtochrome P450 family)
- cyp-35A2 (CYtochrome P450 family)
- cyp-35A3 (CYtochrome P450 family)
- cyp-35A4 (CYtochrome P450 family)
- cyp-35A5 (CYtochrome P450 family)
- cyp-35B1 (CYtochrome P450 family)
- cyp-35B2 (CYtochrome P450 family)
- cyp-35B3 (CYtochrome P450 family)
- cyp-35C1 (CYtochrome P450 family)
- cyp-35D1 (putative cytochrome P450 cyp-35D1)
- cyp-36A1 (putative cytochrome P450 CYP36A1)
- dach-1 (CYtochrome P450 family)
- daf-9 (3-ketosteroid oxygenase;Cytochrome P450)

Gene list: exogenous drug catabolic process (GO:0042738)
